Organism: Homo sapiens
Source: PTMsigDB
Category: kinase substrate sites from in vitro kinase-to-phosphosite screens

Substrates and sites (58):
- ABRAXAS2 (abraxas 2, BRISC complex subunit): S280
- ACLY (ATP citrate lyase): S481
- ACTN4 (actinin alpha 4): T249
- AMPD2 (adenosine monophosphate deaminase 2): S16
- ARHGEF11 (Rho guanine nucleotide exchange factor 11): S291
- ARHGEF12 (Rho guanine nucleotide exchange factor 12): S1308
- CBR1 (carbonyl reductase 1): S56
- CCDC86 (coiled-coil domain containing 86): S113
- CEP44 (centrosomal protein 44): T346
- CTNNA1 (catenin alpha 1): S668
- CTTN (cortactin): S432
- DCTPP1 (dCTP pyrophosphatase 1): S85
- EIF2A (eukaryotic translation initiation factor 2A): T493
- EIF2B4 (eukaryotic translation initiation factor 2B subunit delta): T85
- EIF3D (eukaryotic translation initiation factor 3 subunit D): S256; S259
- ERCC5 (ERCC excision repair 5, endonuclease): S384
- FASN (fatty acid synthase): S1129
- FOXJ3 (forkhead box J3): S189
- GAPVD1 (GTPase activating protein and VPS9 domains 1): S1019
- GATAD2A (GATA zinc finger domain containing 2A): S114
- GATAD2B (GATA zinc finger domain containing 2B): S135
- HERC2 (HECT and RLD domain containing E3 ubiquitin protein ligase 2): T1944
- HEXIM2 (HEXIM P-TEFb complex subunit 2): S71; S69
- HNRNPA2B1 (heterogeneous nuclear ribonucleoprotein A2/B1): S198
- HNRNPK (heterogeneous nuclear ribonucleoprotein K): S260
- HSPD1 (heat shock protein family D (Hsp60) member 1): S225; S70
- IRS2 (insulin receptor substrate 2): S1203
- LMNB1 (lamin B1): T575
- MAPK15 (mitogen-activated protein kinase 15): S442
- MINDY1 (MINDY lysine 48 deubiquitinase 1): S103
- MISP (mitotic spindle positioning): S78
- MTUS1 (microtubule associated scaffold protein 1): S1214; S1201
- NCAPH (non-SMC condensin I complex subunit H): S81
- NEK9 (NIMA related kinase 9): S868; S869
- NF1 (neurofibromin 1): S2494
- NFIC (nuclear factor I C): S310
- NHERF1 (NHERF family PDZ scaffold protein 1): S280
- NUP214 (nucleoporin 214): S655
- POLR2A (RNA polymerase II subunit A): S1920
- PRKAR2A (protein kinase cAMP-dependent type II regulatory subunit alpha): T54
- PUM2 (pumilio RNA binding family member 2): S26
- RANBP10 (RAN binding protein 10): S313; S311
- RAVER1 (ribonucleoprotein, PTB binding 1): S14
- RBMX (RNA binding motif protein X-linked): S195
- RCC2 (regulator of chromosome condensation 2): T20
- RPAP3 (RNA polymerase II associated protein 3): T491
- RPS25 (ribosomal protein S25): S74
- SCRIB (scribble planar cell polarity protein): S835
- SORBS3 (sorbin and SH3 domain containing 3): S188
- SRPK1 (SRSF protein kinase 1): S35
- SRRM2 (serine/arginine repetitive matrix 2): S2272
- STMN1 (stathmin 1): S25
- TLE3 (TLE family member 3, transcriptional corepressor): T259
- TLE4 (TLE family member 4, transcriptional corepressor): S239
- TOP2A (DNA topoisomerase II alpha): S1213
- TSSC4 (tumor suppressing subtransferable candidate 4): S82
- VARS1 (valyl-tRNA synthetase 1): S301
- VIRMA (vir like m6A methyltransferase associated): S1579; S1578

Kinase: MAPK15.ERK7 (mitogen-activated protein kinase 15)
